Compound: 5-Methoxyflavone
Species: Homo sapiens
Database: DSigDB
Evidence: ChEMBL activity

Targets (1):
- TP53 (tumor protein p53): Potency 7943.3 nM; Potency 10000.0 nM
